# GO0045056 transcytosis

Organism: Homo sapiens
Source: miEAA, miRWalk GO mature

microRNAs (4):
hsa-miR-124-3p, hsa-miR-16-5p, hsa-miR-196a-5p, hsa-miR-335-5p
